Relations of Homo sapiens SEC31A in MSigDB transcription factor motif sets, through Pathway Commons

SEC31A has its expression controlled by ELK1; FOXO4; GABPA; GABPB2; HIF1A; LEF1.